Organism: Homo sapiens
Source: Probes & Drugs

Targets (13):
- RORC (RAR related orphan receptor C): biochemical pActivity 4.65
- ADRA2A (adrenoceptor alpha 2A): biochemical pActivity 4.62
- HTR1A (5-hydroxytryptamine receptor 1A): biochemical pActivity 5.57
- CHRM1 (cholinergic receptor muscarinic 1): cellular pActivity 8.11
- ADRA1A (adrenoceptor alpha 1A): cellular pActivity 5.02
- CHRM2 (cholinergic receptor muscarinic 2): biochemical pActivity 7.47
- OPRM1 (opioid receptor mu 1): biochemical pActivity 4.6
- CYP3A4 (cytochrome P450 family 3 subfamily A member 4): biochemical pActivity 4.8
- SLC6A2 (solute carrier family 6 member 2): biochemical pActivity 4.89
- SLC6A3 (solute carrier family 6 member 3): biochemical pActivity 6.66
- DRD1 (dopamine receptor D1): biochemical pActivity 4.86
- DRD3 (dopamine receptor D3): biochemical pActivity 6.66
- KCNH2 (potassium voltage-gated channel subfamily H member 2): biochemical pActivity 5.33

Compound: DROFENINE
